Organism: Danio rerio
Source: Gene Ontology annotations
Aspect: molecular function
Evidence codes: IBA biological aspect of ancestor; IEA electronic annotation

Genes annotated directly (1):
- umps (uridine monophosphate synthetase): enables, IEA; IBA

GO term: orotate phosphoribosyltransferase activity
Catalysis of the reaction: orotidine 5'-phosphate + diphosphate = orotate + 5-phospho-alpha-D-ribose 1-diphosphate.
Identifier: GO:0004588
Parent terms: is a pentosyltransferase activity
